Gene set: righting reflex
Species: Homo sapiens
Database: Harmonizome dataset GO Biological Process Annotations 2015
Description: A reflex process in which an animal immediately tries to turn over after being placed in a supine position. (Gene Ontology, GO_0060013)
Link: http://amigo.geneontology.org/amigo/term/GO:0060013
Set type: biological process

Genes (7):
AFG3L2, ALDH1A3, FOXP2, GLRA1, GLRB, SHANK1, USP46
